Organism: Mus musculus
Source: miEAA, miRPathDB GO Biological process mature

microRNAs (6):
mmu-miR-509-5p, mmu-miR-148b-3p, mmu-miR-378a-3p, mmu-miR-152-3p, mmu-miR-148a-3p, mmu-miR-1960

microRNA set: positive regulation of CD8-positive alpha-beta T cell proliferation
